# IMAGe syndrome

Organism: Homo sapiens
Source: Orphanet rare diseases and associated genes

A rare genetic disease characterized by intrauterine growth restriction, metaphyseal dysplasia, congenital adrenal hypoplasia, and genital anomalies (such as cryptorchidism, posterior hypospadias, and micropenis). Patients may present shortly after birth with severe adrenal insufficiency. Additional manifestations include postnatal growth failure and delayed bone age, mild developmental delay, macrocephaly, mild facial dysmorphism (with frontal bossing, wide nasal bridge, and small, low-set ears), epiphyseal dysplasia, and hypercalcemia/hypercalciuria, among others.

Associated genes (2):
- CDKN1C (cyclin dependent kinase inhibitor 1C): disease-causing germline mutation(s), PMID:22634751
- POLE (DNA polymerase epsilon, catalytic subunit): disease-causing germline mutation(s) (loss of function), PMID:30503519

Identifier: ORPHA:85173
Parent terms: is a Slender bone dysplasia; is a Syndromic urogenital tract malformation; is a Genetic endocrine growth disease; is a Adrenal hypoplasia congenita; is a Rare endocrine growth disease
